# oxidoreductase activity, acting on the aldehyde or oxo group of donors, NAD or NADP as acceptor (GO:0016620)

Organism: Saccharomyces cerevisiae
Source: YeastEnrichr library GO Molecular Function 2018
Set type: genes annotated to a Gene Ontology molecular function

Genes (16):
ALD4 MSC7 HOM2 ALD5 ALD6 LYS2 YNL134C YDR541C HFD1 ALD3 PRO2 UGA2 FDH1 ARG5 YGL039W ALD2
